Organism: Rattus norvegicus
Source: Rat Genome Database disease ontology annotations
Evidence codes: ISO sequence orthology

Genes annotated directly (1):
- Gja1 (gap junction protein, alpha 1): ISO from OMIM; ISO from ClinVar PMID:11470490

Disease: palmoplantar keratoderma and congenital alopecia 1
An ectodermal dysplasia characterized by autosomal dominant inheritance of severe hyperkeratosis, congenital alopecia, and in some patients nail anomalies that has material basis in heterozygous mutation in GJA1 on 6q22.31.
Identifier: DOID:0111244
Synonyms: autosomal dominant palmoplantar hyperkeratosis and congenital alopecia; autosomal dominant palmoplantar keratoderma and congenital alopecia; keratoderma-hypotrichosis-leukonychia totalis syndrome; palmoplantar keratoderma and congenital alopecia, Stevanovic type; PPKCA1; PPK-CA, Stevanovic type
Parent terms: is a physical disorder; is a ectodermal dysplasia; is a Alopecia Congenita Keratosis Palmoplantaris
